Disease: Ebstein anomaly
Species: Homo sapiens
Database: Rat Genome Database disease ontology annotations
Description: A tricuspid valve disease that is a congenital heart defect in which the septal leaflet of the tricuspid valve is displaced towards the apex of the right ventricle of the heart.
Identifier: DOID:14289
Synonyms: Ebstein's Anomaly; Ebstein's anomaly of common atrioventricular valve; Ebstein's anomaly of right atrioventricular valve; Ebstein's anomaly of tricuspid valve; Ebstein's Malformation; Ebstein Malformation
Parent terms: is a tricuspid valve disease; is a congenital heart disease
Evidence codes: IAGP association of genotype and phenotype; ISS sequence or structural similarity

Genes annotated directly (5):
- BMPR1A (bone morphogenetic protein receptor type 1A): ISS from MouseDO
- CDK8 (cyclin dependent kinase 8): IAGP from ClinVar PMID:25741868
- CHD7 (chromodomain helicase DNA binding protein 7): IAGP from ClinVar
- FBXW4 (F-box and WD repeat domain containing 4): IAGP from ClinVar PMID:25741868
- NONO (non-POU domain containing octamer binding): IAGP from ClinVar PMID:25741868
